Gene set: GOBP_POSITIVE_REGULATION_OF_EPITHELIAL_CELL_DIFFERENTIATION
Species: Mus musculus
Database: MSigDB 2026.2.Mm, GO biological process
Description: positive regulation of epithelial cell differentiation
Exact source: GO:0030858

Members (67):
Btg1, Trp73, Pax6, Commd5, Wnt10b, Sox9, Mrtfa, Bmp4, Vezf1, Acvrl1, Pax2, Krt14, Sfn, Ptch2, Gdnf, Lhx1, Etv4, Prkch, Dsg1a, Etv2, Rptor, Wfdc2, Cops3, Pax8, Tmem100,
Dsg1c, Foxn1, Atoh1, Sprr5, Lif, Foxa3, Rfx3, Kdf1, Pkp1, Bad, Sfrp4, Ipo7, Cyp27b1, Macroh2a2, Ovol2, Foxj1, Atoh8, Med1, Zeb2, Alox8, Numa1, Bmp6, Ptch1, Sox2, Ncoa3,
Dsp, Dmbt1, Fgf2, Lef1, Serpine1, Foxc1, Sult2b1, Mesp1, Gdf2, Notch1, Ctnnb1, Cd24a, Dsg1b, Bmp2, Macroh2a1, Vdr, Prom1
